GO term: regulation of synaptic vesicle lumen acidification
Species: Rattus norvegicus
Database: Gene Ontology annotations
Description: Any process that modulates the frequency, rate or extent of synaptic vesicle lumen acidification.
Identifier: GO:1901546
Synonyms: regulation of synaptic vesicle lumen pH reduction; regulation of synaptic vesicle lumen proton loading
Parent terms: is a regulation of proton transport
Regulates: regulates synaptic vesicle lumen acidification
Aspect: biological process
Evidence codes: IBA biological aspect of ancestor; IDA direct assay; IEP expression pattern; IMP mutant phenotype

Genes annotated directly (2):
- Dmxl2 (Dmx-like 2): involved in, IBA
- Slc9a6 (solute carrier family 9 member A6): involved in, IDA PMID:33372133; IEP PMID:33372133; IMP PMID:33372133
